Organism: Homo sapiens
Source: Harmonizome dataset COSMIC Cell Line Gene Mutation Profiles
Set type: cell line
Association: gene-cell line associations by mutation of gene in cell line
Measurement: gene mutation by data aggregation

Genes (278):
MAP3K2, SPDYC, PNISR, SEMA4D, C8A, ITFG2, ZIK1, HYKK, RHBDL1, FHDC1, COL6A1, TUBGCP2, N4BP2L2, MXRA8, IRGC, DNAAF3, CEP192, PCDHGB4, NUP205, SMURF1, JMJD1C, ABCC10, MYBPH, CST2, ZNF780A,
VN1R1, USP54, SF3B4, HDAC10, LHX1, SLC34A3, STK10, ENPP7, CYP4F2, ZZEF1, PLXNA4, TADA2A, TNPO2, EPHA2, DRC8, TSHZ3, PALLD, CYB5A, ECM1, ANO10, ABCC1, CFAP74, ACSBG2, TRIM36, MYT1,
TRANK1, MUC4, ZBTB46, ACOT8, ERCC6, RAB9A, ABLIM1, MYH11, NIPBL, DDX60, DOCK4, SGK2, TSC2, CCDC141, EIF5B, ADGRV1, TCP10L3, PHACTR3, ADAMTS9, ERCC4, FLG2, CXCL8, CFAP53, DCDC2C, B3GALT5,
ITGAX, MRPS18B, OAZ1, HYDIN, TRPM6, CEP57L1, ARK2C, RUSC2, UBXN11, DOCK8, CEP85L, NKX3-2, ZFPM1, CATSPERT, TRMT1L, DLX2, OBSCN, CEP135, IGSF10, NDUFA9, OR7A5, HLA-DRB1, TRIM58, SP100, ZNF621,
NEU2, FARP1, SPATS2, CSTF2T, TFPI, WDFY4, ASCC3, SYNE1, ATP6V0A2, MRRF, PSMA7, SLC12A3, ARHGEF19, PSME4, IGFALS, STIM1, ZNF83, RYR1, ZMYM4, PRDM6, ZNF526, KYAT1, TTC1, MAP4K1, STAG2,
TCP11L1, ACSS1, EIF3G, HLA-C, SPTBN2, RFTN2, DNAH9, DAPK2, ZNF208, FAM90A20, PNPLA8, POTEA, CNTNAP3B, TP53, SAG, RAD21, FREM3, GRIN2A, MRPL22, TOR3A, EPO, TTC23, GUCY1B1, NUDCD2, TUT4,
GHR, ATAD3A, EPHA5, POU4F1, NUP93, WDR7, XKR6, ZFP42, UVSSA, GABRQ, SUPT5H, THBS3, LILRB4, CDH19, SLA, ATP13A5, ABCA12, GPRIN2, SEC23B, ELOVL5, DDX60L, MYH13, FANCM, ZNF597, VAT1,
MAP3K5, UPF1, PKD1, CCDC102A, CYP3A4, MNX1, PLEKHH3, PTPRB, ARAP3, ICAM4, KCNK16, ZNF667, GARNL3, SCNN1A, CEP44, GPAT3, KALRN, MANEA, MAP2K7, MYO15A, BAZ2B, BPI, PAPLN, DIRAS1, AKR1C8,
TNS2, NEB, ABCG1, SCN1A, ECE2, ORC1, USP11, SMG1, H3C3, ZHX3, ZNF697, GPR108, ABCA13, EPHA3, E2F8, TRIP11, PRRX1, ACMSD, LOC541473, COPG1, MUC5B, ZNF521, RIPK4, AHNAK, SMG8,
C1QTNF3, DYNC1H1, SIK1, BTN3A3, CASP9, DMXL1, SEC24A, CCDC144A, FOXC1, F13A1, NLRP7, POLE, FLNC, COL12A1, CHD7, PRAMEF2, MACF1, MTSS2, ZNF440, MUC5AC, YBX2, EPHA1, FLII, HNRNPA3, LRPPRC,
RRBP1, SPTBN5, ANTXR1, KCNJ4, KLF4, PCDHA5, SPOCK2, HMCN1, SELE, FRY, PRKN, TMEM132D, SEL1L, RASSF7, SLC6A7, SHANK2, USP32, ADAMTSL2, MOV10L1, KDM3A, ZNF221, CD36, MAML1, COL26A1, RAB37,
FKBP6, SPAST, NRG3

Gene list: ES7
